Organism: Homo sapiens
Source: MSigDB 2026.2.Hs, Human Phenotype Ontology

Members (7):
GNPNAT1 BMP1 PAM16 GINS3 EZH2 COL10A1 SETBP1

Gene list: HP_ABNORMAL_DISTAL_FEMORAL_METAPHYSIS_MORPHOLOGY
Abnormal distal femoral metaphysis morphology. An anomaly of the metaphysis of the distal femur (close to the knee). [https://orcid.org/0000-0002-0736-9199]
Exact source: HP:0030299
